Organism: Gallus gallus
Source: Gene Ontology annotations
Aspect: molecular function
Evidence codes: IBA biological aspect of ancestor

Genes annotated directly (1):
- BHMT2: enables, IBA

GO term: betaine-homocysteine S-methyltransferase activity
Catalysis of the reaction: L-homocysteine + glycine betaine = N,N-dimethylglycine + L-methionine.
Identifier: GO:0047150
Parent terms: is a S-methyltransferase activity
